# RWPE-1_cell

Organism: Homo sapiens
Source: Enrichr library Jensen TISSUES
Set type: genes or proteins expressed in a tissue or cell type
Resource: http://tissues.jensenlab.org/

Genes (13):
- COX8A (cytochrome c oxidase subunit 8A)
- GPRC6A (G protein-coupled receptor class C group 6 member A)
- MT1E (metallothionein 1E)
- MT1F (metallothionein 1F)
- MT1H (metallothionein 1H)
- MT1X (metallothionein 1X)
- MT2A (metallothionein 2A)
- SLC30A2 (solute carrier family 30 member 2)
- SLC30A6 (solute carrier family 30 member 6)
- SLC30A7 (solute carrier family 30 member 7)
- SLC39A10 (solute carrier family 39 member 10)
- SLC39A14 (solute carrier family 39 member 14)
- SLC39A7 (solute carrier family 39 member 7)
